# decreased anti-nuclear antigen antibody level

Organism: Mus musculus
Source: Mouse Genome Informatics, Mammalian Phenotype annotations of single-gene genotypes

reduced level of antibodies to nuclear antigens present in the sera

Genes whose perturbation gives this phenotype (2):
- Ifng (interferon gamma): Ifng<tm1Ts>/Ifng<tm1Ts> PMID:9109438
- Cd19 (CD19 antigen): Cd19<tm1Tft>/Cd19<tm1Tft> PMID:18467694

Identifier: MP:0004795
Synonyms: reduced anti-nuclear antigen antibody level
Parent terms: is a decreased autoantibody level
Child terms with annotated genes: decreased anti-double stranded DNA antibody level (2)
